Set: aorta morphogenesis
Species: Homo sapiens
Database: Harmonizome dataset GO Biological Process Annotations
Description: The process in which the anatomical structures of an aorta are generated and organized. An aorta is an artery that carries blood from the heart to other parts of the body. (Gene Ontology, GO_0035909)
Link: http://amigo.geneontology.org/amigo/term/GO:0035909
Set type: biological process
Association: gene-biological process associations from curated gene annotations
Measurement: association by literature curation

Genes (18):
- DLL4 (delta like canonical Notch ligand 4)
- EYA1 (EYA transcriptional coactivator and phosphatase 1)
- FGF8 (fibroblast growth factor 8)
- FOXH1 (forkhead box H1)
- HEY1 (hes related family bHLH transcription factor with YRPW motif 1)
- HEY2 (hes related family bHLH transcription factor with YRPW motif 2)
- JAG1 (jagged canonical Notch ligand 1)
- KAT6A (lysine acetyltransferase 6A)
- LRP1 (LDL receptor related protein 1)
- NPRL3 (NPR3 like, GATOR1 complex subunit)
- PDGFRB (platelet derived growth factor receptor beta)
- RBPJ (recombination signal binding protein for immunoglobulin kappa J region)
- SEC24B (SEC24 homolog B, COPII component)
- SIX1 (SIX homeobox 1)
- SRF (serum response factor)
- TBX1 (T-box transcription factor 1)
- TBX2 (T-box transcription factor 2)
- TFAP2B (transcription factor AP-2 beta)
